Organism: Homo sapiens
Source: Enrichr library lncHUB lncRNA Co-Expression
Set type: genes whose expression correlates most with the named gene across public RNA-seq samples
Resource: https://amp.pharm.mssm.edu/lnchub/

Genes (100):
- ACYP2 (acylphosphatase 2)
- APBB1 (amyloid beta precursor protein binding family B member 1)
- ASTN1 (astrotactin 1)
- ATP6V0E2 (ATPase H+ transporting V0 subunit e2)
- B3GAT1 (beta-1,3-glucuronyltransferase 1)
- B4GAT1 (beta-1,4-glucuronyltransferase 1)
- BEX1 (brain expressed X-linked 1)
- BRD3OS (BRD3 opposite strand)
- BRSK1 (BR serine/threonine kinase 1)
- C18orf32 (chromosome 18 open reading frame 32)
- CADM4 (cell adhesion molecule 4)
- CCDC106 (coiled-coil domain containing 106)
- CEND1 (cell cycle exit and neuronal differentiation 1)
- CNIH2 (cornichon family AMPA receptor auxiliary protein 2)
- CUEDC2 (CUE domain containing 2)
- DCAKD (dephospho-CoA kinase domain containing)
- DEAF1 (DEAF1 transcription factor)
- DNAJB2 (DnaJ heat shock protein family (Hsp40) member B2)
- DPP6 (dipeptidyl peptidase like 6)
- FAM181B (family with sequence similarity 181 member B)
- FBLL1 (fibrillarin like rRNA 2'-O-methyltransferase 1)
- FBXO44 (F-box protein 44)
- FKBP8 (FKBP prolyl isomerase 8)
- FMC1 (formation of mitochondrial complex V assembly factor 1)
- GABARAPL2 (GABA type A receptor associated protein like 2)
- GDI1 (GDP dissociation inhibitor 1)
- GNAO1 (G protein subunit alpha o1)
- GPR137 (G protein-coupled receptor 137)
- GPR162 (G protein-coupled receptor 162)
- HABP4 (hyaluronan binding protein 4)
- HDHD2 (haloacid dehalogenase like hydrolase domain containing 2)
- HSD11B1L (hydroxysteroid 11-beta dehydrogenase 1 like)
- KCNQ2 (potassium voltage-gated channel subfamily Q member 2)
- LHFPL4 (LHFPL tetraspan subfamily member 4)
- LRRC4B (leucine rich repeat containing 4B)
- MAP6 (microtubule associated protein 6)
- MAPK8IP1 (mitogen-activated protein kinase 8 interacting protein 1)
- MAPRE3 (microtubule associated protein RP/EB family member 3)
- MAST1 (microtubule associated serine/threonine kinase 1)
- METRN (meteorin, glial cell differentiation regulator)
- MORN4 (MORN repeat containing 4)
- NAP1L5 (nucleosome assembly protein 1 like 5)
- NIM1K (NIM1 serine/threonine protein kinase)
- NOVA2 (NOVA alternative splicing regulator 2)
- NYAP1 (neuronal tyrosine phosphorylated phosphoinositide-3-kinase adaptor 1)
- PARD6A (par-6 family cell polarity regulator alpha)
- PCBP4 (poly(rC) binding protein 4)
- PCDHGA1 (protocadherin gamma subfamily A, 1)
- PCDHGA10 (protocadherin gamma subfamily A, 10)
- PCDHGA11 (protocadherin gamma subfamily A, 11)
- PCDHGA12 (protocadherin gamma subfamily A, 12)
- PCDHGA2 (protocadherin gamma subfamily A, 2)
- PCDHGA3 (protocadherin gamma subfamily A, 3)
- PCDHGA4 (protocadherin gamma subfamily A, 4)
- PCDHGA5 (protocadherin gamma subfamily A, 5)
- PCDHGA6 (protocadherin gamma subfamily A, 6)
- PCDHGA7 (protocadherin gamma subfamily A, 7)
- PCDHGA8 (protocadherin gamma subfamily A, 8)
- PCDHGA9 (protocadherin gamma subfamily A, 9)
- PCDHGB1 (protocadherin gamma subfamily B, 1)
- PCDHGB2 (protocadherin gamma subfamily B, 2)
- PCDHGB3 (protocadherin gamma subfamily B, 3)
- PCDHGB4 (protocadherin gamma subfamily B, 4)
- PCDHGB5 (protocadherin gamma subfamily B, 5)
- PCDHGB6 (protocadherin gamma subfamily B, 6)
- PCDHGB7 (protocadherin gamma subfamily B, 7)
- PCDHGC4 (protocadherin gamma subfamily C, 4)
- PCDHGC5 (protocadherin gamma subfamily C, 5)
- PIANP (PILR alpha associated neural protein)
- PLPPR2 (phospholipid phosphatase related 2)
- POMT1 (protein O-mannosyltransferase 1)
- POU6F1 (POU class 6 homeobox 1)
- PPP1R3F (protein phosphatase 1 regulatory subunit 3F)
- PPP2R2B (protein phosphatase 2 regulatory subunit Bbeta)
- RAB39B (RAB39B, member RAS oncogene family)
- RAB41 (RAB41, member RAS oncogene family)
- REEP2 (receptor accessory protein 2)
- RNF112 (ring finger protein 112)
- RNF208 (ring finger protein 208)
- SCAMP5 (secretory carrier membrane protein 5)
- SERP2 (stress associated endoplasmic reticulum protein family member 2)
- SHC2 (SHC adaptor protein 2)
- SHISA4 (shisa family member 4)
- SLC22A17 (solute carrier family 22 member 17)
- SMIM45 (small integral membrane protein 45)
- SNRPN (small nuclear ribonucleoprotein polypeptide N)
- SRRM5 (serine/arginine repetitive matrix 5)
- TCEA2 (transcription elongation factor A2)
- TCEAL2 (transcription elongation factor A like 2)
- TCEAL5 (transcription elongation factor A like 5)
- TERF2IP (TERF2 interacting protein)
- TMEM175 (transmembrane protein 175)
- TMEM198 (transmembrane protein 198)
- TMEM59L (transmembrane protein 59 like)
- TSC22D4 (TSC22 domain family member 4)
- TTBK1 (tau tubulin kinase 1)
- UBE2D4 (ubiquitin conjugating enzyme E2 D4)
- UCK1 (uridine-cytidine kinase 1)
- ZNF428 (zinc finger protein 428)
- ZNF821 (zinc finger protein 821)

Gene list: ATP6V0E2-AS1
